Organism: Mus musculus
Source: Gene Ontology annotations
Aspect: biological process
Evidence codes: ISO sequence orthology

Genes annotated directly (1):
- Frk (fyn-related kinase): acts upstream of or within, ISO

GO term: symbiont-mediated suppression of host cytoplasmic pattern recognition receptor signaling pathway
A process in which a symbiont interferes with, inhibits or disrupts a cytoplasmic pattern recognition receptor signaling pathway. This is a mechanism by which the virus evades the host innate immune response.
Identifier: GO:0039537
Synonyms: suppression by virus of host cytoplasmic pattern recognition receptor signaling pathway in response to virus; suppression by virus of host viral-induced cytoplasmic pattern recognition receptor signalling pathway; symbiont-mediated suppression of cytoplasmic pattern recognition receptor signaling pathway
Parent terms: is a symbiont-mediated suppression of host pathogen-associated molecular pattern receptor signaling pathway
